Gene set: ventral habenular nucleus
Species: Danio rerio
Database: FishEnrichr library Phenotype GeneRIF Predicted zscore
Set type: genes predicted for the term from their co-expression with genes already linked to it

Genes (63):
pitx3 camk2g1 mab21l1 elocb en2a pax6b cdkn1ca prdm12b dla get1 neurog1 nes chn1 tfap2a hoxd4a ascl1a tnnt2c bhlhe22 ptmab nr2e1 six3b vsx1 gap43 gbx2 tox
lmx1bb vsx2 otpa isl2a ptf1a ebf3a sp9 nkx6-1 fosab ccndx klf7a npas4a fezf2 otpb dld evx2 hmx1 nxph1 otx2b irx3a mdka lmx1ba nr2f2 tnnt3a nkx6-2
ewsr1a id4 nanos1 atoh1a ascl1b nr2f1a pou3f2b fus olig4 irx4a vamp2 egfl6 cyp26c1
